Organism: Homo sapiens
Source: DSigDB
Evidence: ChEMBL activity

Targets (4):
- HDAC1 (histone deacetylase 1)
- HDAC2 (histone deacetylase 2)
- HDAC3 (histone deacetylase 3)
- HDAC6 (histone deacetylase 6)

Compound: Panobinostat
